4h_cisplatin vs ctrl_mESC (Mouse) [22006019]
Mus musculus (genes given as human orthologs), Harmonizome dataset SILAC Phosphoproteomics Signatures of Differentially Phosphorylated Proteins for Drugs

Study: PMID:22006019
Set type: drug perturbation
Association: protein-drug associations by differential phosphorylation of protein following treatment of cells with drug
Measurement: protein phosphorylation by SILAC

Increased phosphorylation (393):
ACIN1, ADAM17, ADAM7, AFG2A, AIG1, AKAP8, AKR1A1, AMBRA1, ANKS3, ARHGAP19, ARHGAP31, ARHGAP35, ARHGEF1, ARHGEF19, ARHGEF28, ARHGEF7, ARMC1, ARR3, ARSG, ASCC1, ATAD5, ATF7IP2, ATG16L1, ATM, ATP1A1,
ATR, ATXN2L, BARD1, BAZ1A, BAZ1B, BBX, BCL11A, BCL7A, BCLAF1, BEX2, BGN, BNIP3, BRCA1, BRD10, BUD13, BUD23, C19orf47, C8orf33, C9orf78, CABIN1, CAD, CALD1, CAMK2B, CAMLG, CAMSAP3,
CAPN3, CCT3, CDC25A, CDK16, CDK17, CDK18, CDK2, CEP350, CFAP20DC, CHAMP1, CHD1, CHD6, CHD8, CHEK1, CHEK2, CIZ1, CKAP5, CLASRP, CLSPN, CLTA, CLUH, COPB2, CORO7, CRTC1, CTNNAL1,
CTNND1, CTR9, CYFIP1, DCAF10, DCLRE1A, DCP1A, DCTPP1, DDX56, DEF8, DENND2C, DENND6A, DEPDC1B, DHX30, DIAPH3, DMTN, DNAJC2, DNMT1, DNMT3B, DNMT3L, DOCK1, DPPA4, DSN1, DUSP16, DYNC1H1, E2F8,
EED, EEF1D, EIF2A, EIF4B, EIF4EBP1, ELAC2, ELP5, EME1, ENAH, ENO1, ENSA, EPHA1, EPRS1, ERCC3, ERCC5, ESAM, ESRP1, EXOC1, EXOC6, EXPH5, EYA3, EZR, FAM169A, FAM199X, FANCA,
FANCG, FANCM, FASN, FBXL19, FCHO2, FGD1, FLNA, FMNL3, FNIP2, FOXI3, FOXK1, FOXM1, FOXN3, FYRD1, GARS1, GATAD2A, GCLC, GDI2, GGA2, GGNBP2, GPATCH3, GTPBP1, GTSE1, H2AX, HADH,
HDAC3, HDGFL2, HELZ, HIVEP1, HMCES, HMGA1, HNRNPA2B1, HP1BP3, HSPA12B, HUWE1, IGF2BP3, INA, INPP5E, INTS2, IRS2, JRK, JUN, KANK2, KAT6A, KAT6B, KAT7, KATNA1, KDM2A, KDM2B, KDM5A,
KDM5D, KHSRP, KIDINS220, KIF1B, KIF20B, KPNA2, LCP1, LDHA, LDLRAP1, LIG1, LPAR2, LPIN3, LRFN4, LRP2, LSP1, MAP1A, MAP3K20, MAPK14, MAPRE1, MARCKSL1, MARK2, MAST2, MATR3, MBD3, MCM2,
MCM6, MCRS1, MDC1, MDM2, MED1, MED17, MIDEAS, MIS18A, MKI67, MPG, MRPS28, MTCL2, MTSS2, MYCBP2, MYL12B, MYO1C, NAV2, NBN, NCKAP5L, NCOA7, NELFE, NIPBL, NOB1, NOLC1, NOVA1,
NRBP1, NRIP1, NRK, NSMCE4A, NUCLEOLIN, NUMA1, OCLN, OGT, OSGEP, PABIR1, PABPN1, PAFAH1B2, PAK2, PALB2, PALM3, PARVA, PCBP1, PCM1, PCNP, PDCD5, PDS5A, PDZD4, PEG10, PELP1, PFKFB3,
PHB1, PHF14, PIDD1, PKP2, PKP4, PLEKHA7, PLPP3, PNN, PNP, PNPLA2, POLR3A, POP1, POP4, POU2F1, PPM1G, PPP1R7, PPP4R3A, PRDM10, PRRC2C, PRRT3, PSEN2, PSMA1, PSME3, PTEN, PTK2B,
PTPN14, PTPN21, PUM3, QRICH1, RACK1, RAD50, RAD51AP1, RAF1, RANBP2, RANGAP1, RAPGEF1, RAPH1, RBL1, RBM14, RBM3, RBM6, RBM7, RBSN, RBX1, RDX, RFC5, RIC1, RIF1, RIN2, RNF2,
RPL7L1, RPS6KA3, RPS6KA6, RPS7, RRP7A, RSF1, RSL1D1, RTN1, SACK1H, SAXO6, SCAF1, SCAF11, SETD2, SF3B2, SFPQ, SHROOM2, SLC12A4, SLC12A8, SLC2A3, SLC4A1AP, SLC5A5, SLC7A6OS, SLX4, SMC1A, SNRPN,
SON, SOS1, SPTBN1, SRCAP, SRRM1, SRRM2, SSRP1, STIM2, SUPT5H, TACC2, TAF1C, TAF2, TANC1, TAOK1, TARDBP, TASOR, TBC1D5, TCF20, TCOF1, TDH, TET1, TGS1, THUMPD1, TICRR, TJP1,
TJP2, TMEM74, TMSB4X, TOP2B, TOP3A, TPI1, TRAFD1, TRAPPC12, TRIM2, TRIM24, TRIM35, TUBA1B, TXLNB, UBE3A, UBL4A, ULK1, UMPS, USP37, UTP14A, UTP20, UTRN, VARS1, VCP, VIM, VIRMA,
WDR18, WDR59, XPO1, YAP1, YLPM1, ZBTB17, ZBTB44, ZC3H13, ZC3H18, ZC3HC1, ZFP36, ZFP57, ZGRF1, ZMYND8, ZNF106, ZNF212, ZNF280B, ZNF462

Decreased phosphorylation (130):
USP31, GP1BA, IQCH, MUM1, USP9Y, ATP5F1E, HSPA1L, ACACB, BCAS3, DES, CSPP1, TMEM131, FGD5, PHOX2A, MYL1, PDK1, HSPBAP1, RFX3, PNMA3, ZW10, HSPA8, ADCY3, STX6, SNTG1, UBQLN4,
INPP5A, RIC8B, ENKD1, FAM193B, CIP2A, GPR137, FDPS, API5, TUBB2B, PARVB, DAPK1, LMF1, NATD1, BUB3, PDRG1, RFX2, SPINT2, NYNRIN, CCDC25, LRRC42, HR, PSMA4, ZNF513, SMAD1, SMG5,
FOXN2, BCL2L11, TET2, EIF1, MAPK11, CDH1, ARHGAP22, GAS2, CROCC, NMRK2, CEPT1, POLK, RASIP1, PRICKLE2, MAPKBP1, AMER2, RWDD4, DPYSL5, SHMT2, RHOD, AHNAK2, AKAP9, CCDC136, THAP4, ACTN4,
PTGFRN, YWHAZ, CYP8B1, CCDC106, ZBED6, RNF17, PSMD8, JAM2, ARHGAP33, DACT3, COG3, WASHC5, KIF16B, ZNF263, CEP128, RIPK2, SLC52A3, ETL4, ADGRL4, C5orf22, RIPK3, SEC24D, USP43, BLVRB, ITGA3,
KANK3, SAP25, HDAC5, AMMECR1L, NDUFS1, MAPK8, MRPS5, POLDIP3, CDKN1B, CNNM4, ESRRB, KPNB1, PPP3CC, SCHIP1, RANBP17, FRMD4A, BDKRB2, HELLS, C19orf44, KIAA0753, AUNIP, PFN1, RPSA, SIM2, MCM10,
BIN2, NANS, FMOD, COMMD10, SYN1
